Organism: Drosophila melanogaster
Source: FlyEnrichr library GO Biological Process GeneRIF Predicted zscore
Set type: genes predicted for the term from their co-expression with genes already linked to it

Genes (20):
- AGO2 (Argonaute 2)
- Akt (Akt kinase)
- aop (anterior open)
- Cdc42 (Cell division cycle 42)
- Cul4 (Cullin 4)
- CycY (Cyclin Y)
- Cyfip (Cytoplasmic FMR1 interacting protein)
- Dark (Death-associated APAF1-related killer)
- emb (embargoed)
- Ge-1 (Ge-1)
- Hem (HEM-protein)
- Klp61F (Kinesin-like protein at 61F)
- kuz (kuzbanian)
- Lam (Lamin)
- Map205 (Microtubule-associated protein 205)
- Pak3 (Pak3)
- SMC1 (Structural maintenance of chromosomes 1)
- Src42A (Src oncogene at 42A)
- Vang (Van Gogh)
- vimar (visceral mesodermal armadillo-repeats)

Gene list: Golgi localization (GO:0051645)
